Organism: Mus musculus
Source: Gene Ontology annotations
Aspect: biological process
Evidence codes: IDA direct assay; IEA electronic annotation; IMP mutant phenotype

Genes annotated directly (5):
- Pgf (placental growth factor): acts upstream of or within, IDA PMID:13678594
- Gdnf (glial cell line derived neurotrophic factor): acts upstream of or within, IDA PMID:13678594
- Fgfr2 (fibroblast growth factor receptor 2): acts upstream of or within, IMP (regulates morphogenesis of a branching structure) PMID:17202188
- Tgfb1 (transforming growth factor, beta 1): involved in, IEA
- Bmp4 (bone morphogenetic protein 4): acts upstream of or within, IMP (regulates morphogenesis of a branching structure) PMID:11401393

Further genes annotated to more specific terms (61):
- Cpe (carboxypeptidase E)
- Fgf2 (fibroblast growth factor 2)
- Tacstd2 (tumor-associated calcium signal transducer 2)
- Hoxd13 (homeobox D13)
- Lrrk2 (leucine-rich repeat kinase 2)
- Fgfr1 (fibroblast growth factor receptor 1)
- Mecp2 (methyl CpG binding protein 2)
- Maged1 (MAGE family member D1)
- Shox2 (SHOX homeobox 2)
- Il1b (interleukin 1 beta)
- Pdgfa (platelet derived growth factor, alpha)
- Agtr1b (angiotensin II receptor, type 1b)
- Mdk (midkine)
- Agtr2 (angiotensin II receptor, type 2)
- Pax2 (paired box 2)
- Ctnnb1 (catenin beta 1)
- Agtr1a (angiotensin II receptor, type 1a)
- Sulf1 (sulfatase 1)
- Ctnnd1 (catenin delta 1)
- Ntn4 (netrin 4)
- Abl1 (Abl proto-oncogene 1, non-receptor tyrosine kinase)
- Pdgfra (platelet derived growth factor receptor, alpha polypeptide)
- Hgf (hepatocyte growth factor)
- Lgr4 (leucine-rich repeat-containing G protein-coupled receptor 4)
- Cav3 (caveolin 3)
- Met (met proto-oncogene, receptor tyrosine kinase)
- Ar (androgen receptor)
- Wnt5a (WNT family member 5A)
- Fgf10 (fibroblast growth factor 10)
- Wnt2 (WNT family member 2)
- Vegfa (vascular endothelial growth factor A)
- Snai2 (snail family zinc finger 2)
- Six4 (sine oculis-related homeobox 4)
- Fgf7 (fibroblast growth factor 7)
- Nog (noggin)
- Sox8 (SRY (sex determining region Y)-box 8)
- Lhx1 (LIM homeobox protein 1)
- Sox9 (SRY (sex determining region Y)-box 9)
- Grem1 (gremlin 1, DAN family BMP antagonist)
- Agt (angiotensinogen)
- Six2 (sine oculis-related homeobox 2)
- Etv5 (ets variant 5)
- Wnt2b (wingless-type MMTV integration siteWNT)
- Bcl11a (BCL11 transcription factor A)
- Fkbpl (FK506 binding protein-like)
- Six1 (sine oculis-related homeobox 1)
- Sfrp1 (secreted frizzled-related protein 1)
- Sirt6 (sirtuin 6)
- Rtn4 (reticulon 4)
- Smo (smoothened, frizzled class receptor)
- Cdh1 (cadherin 1)
- Tnf (tumor necrosis factor)
- Btbd7 (BTB domain containing 7)
- Sall1 (spalt like transcription factor 1)
- Hoxb7 (homeobox B7)
- Bmp7 (bone morphogenetic protein 7)
- Esr1 (estrogen receptor 1 (alpha))
- Map3k13 (mitogen-activated protein kinase kinase kinase 13)
- Rxra (retinoid X receptor alpha)
- Phb2 (prohibitin 2)
- Shh (sonic hedgehog signaling molecule)

GO term: regulation of morphogenesis of a branching structure
Any process that modulates the rate, frequency, or extent of branching morphogenesis, the process in which the anatomical structures of branches are generated and organized.
Identifier: GO:0060688
Parent terms: is a regulation of anatomical structure morphogenesis; is a regulation of multicellular organismal process
Regulates: regulates morphogenesis of a branching structure
Child terms with annotated genes: regulation of prostatic bud formation (6); regulation of branching involved in prostate gland morphogenesis (6); regulation of branching involved in salivary gland morphogenesis (11); regulation of branching involved in mammary gland duct morphogenesis (5); regulation of branching involved in lung morphogenesis (7); regulation of branching involved in ureteric bud morphogenesis (24); regulation of blood vessel branching (8); regulation of branching morphogenesis of a nerve (8)
